regulation of autophagy
Bos taurus, Gene Ontology annotations

Any process that modulates the frequency, rate or extent of autophagy. Autophagy is the process in which cells digest parts of their own cytoplasm.

Identifier: GO:0010506
Parent terms: is a regulation of catabolic process
Regulates: regulates autophagy
Child terms with annotated genes: negative regulation of autophagy (49); positive regulation of autophagy (99); regulation of macroautophagy (77); regulation of autophagy of mitochondrion (19); regulation of chaperone-mediated autophagy (4)
Aspect: biological process
Evidence codes: IBA biological aspect of ancestor; IEA electronic annotation; ISS sequence or structural similarity

Genes annotated directly (14):
- GPR137 (G protein-coupled receptor 137): involved in, IBA
- USP13 (ubiquitin specific peptidase 13): involved in, ISS; IEA
- ULK3 (unc-51 like kinase 3): involved in, IBA
- FBXL2 (F-box and leucine rich repeat protein 2): involved in, ISS; IEA
- MTCL2 (microtubule crosslinking factor 2): involved in, IEA; IBA
- RMC1 (regulator of MON1-CCZ1): involved in, IEA; IBA
- PIK3R2 (phosphoinositide-3-kinase regulatory subunit 2): involved in, IEA; ISS
- CISD2 (CDGSH iron sulfur domain 2): involved in, IEA; ISS
- GPR137B (G protein-coupled receptor 137B): involved in, IBA; IEA
- DRAM2 (DNA damage regulated autophagy modulator 2): involved in, IEA; IBA
- DCAF12 (DDB1 and CUL4 associated factor 12): acts upstream of, ISS
- RAB39B (RAB39B, member RAS oncogene family): involved in, ISS; IEA
- DRAM1 (DNA damage regulated autophagy modulator 1): involved in, IBA; IEA
- RPTOR (regulatory associated protein of MTOR complex 1): involved in, IBA

Genes annotated directly: involved in, IEA (16):
WDR41, CLN3, ULK1, TPCN2, PIP4K2B, MTCL3, PIP4K2C, WDR24, ATM, MTCL1, LRRK2, MAPK15, SMCR8, CISD1, MTOR, PIP4K2A

Genes annotated directly: involved in, ISS (5):
- DDIT3 (DNA damage inducible transcript 3)
- TRIB3 (tribbles pseudokinase 3)
- USP10 (ubiquitin specific peptidase 10)
- XBP1 (X-box binding protein 1)
- RAB8A (RAB8A, member RAS oncogene family)

Further genes annotated to more specific terms (149):
TBC1D25 QSOX1 ELAPOR1 FOXO3 IRGQ SETD2 TRIM65 SNX7 RNF152 RAB3GAP1 IL10 ATG2A PRKD1 KDM4A IL4 TRIM21 TECPR1 LOC521746 BCL2 RAB37 A0A3Q1LVG5 TBK1 PPTC7 STK11 IFNG
CAMKK2 DELE1 RRAGA UBQLN1 FBXW7 TICAM1 UBR4 MTDH FLCN DDRGK1 KAT5 MTMR8 PHF23 CDC37 PIK3C2A DAP RPGR EIF4G1 LOC507930 FOXO1 LRSAM1 CDK16 FYCO1 CDK5RAP3 RUFY4
SLC25A5 LEP TP53INP1 LOC787679 HTRA2 FBXO7 SNCA NOD1 BMF IFNB1 IL10RA PIM2 FBXL4 BECN1 WDR45 UBQLN2 TPT1 MTMR9 AKT1 RNF31 LEPR CTSA DCN CALCOCO2 SNX4
GBA1 TMEM59 RB1CC1 ZC3H12A TSC2 RASIP1 DEPDC5 FEZ1 USP36 LOC539009 FOXK1 SIRT2 SLC35D3 NRBP2 SIRT1 USP20 STING1 SNRNP70 MTM1 TFEB GSK3B FEZ2 MUL1 SESN3 NOD2
RRAGB WAC ADRB2 TRIM13 TMEM39A SESN2 EGFR SVIP UBQLN4 ATG14 TRIM23 DAPL1 RRAGD RAB3GAP2 DAPK1 UFL1 UBE2A LZTS1 NPRL3 ATG101 TRIM32 HTT ATP6V0A1 BAG3 CHEK2
PAFAH1B2 SREBF1 ENDOG HDAC6 EP300 SH3BP4 ATG13 MID2 GSK3A HSPB8 TRIM8 CLEC16A STAT3 DEPTOR DNM1L LARP1 CSNK2A1 GFAP AMBRA1 WNK1 EIF4G2 CPTP SLC25A4 HK2
